Organism: Homo sapiens
Source: miEAA, GO Annotations indirect mature

microRNAs (41):
- hsa-let-7e-5p
- hsa-miR-1224-3p
- hsa-miR-1260a
- hsa-miR-1260b
- hsa-miR-1264
- hsa-miR-129-5p
- hsa-miR-181b-2-3p
- hsa-miR-181b-3p
- hsa-miR-188-3p
- hsa-miR-3156-3p
- hsa-miR-3157-5p
- hsa-miR-335-5p
- hsa-miR-33a-3p
- hsa-miR-3529-5p
- hsa-miR-3606-3p
- hsa-miR-3622a-3p
- hsa-miR-3622b-3p
- hsa-miR-379-5p
- hsa-miR-4307
- hsa-miR-4420
- hsa-miR-4438
- hsa-miR-4446-5p
- hsa-miR-4451
- hsa-miR-4643
- hsa-miR-4650-3p
- hsa-miR-466
- hsa-miR-4691-3p
- hsa-miR-4711-5p
- hsa-miR-4742-3p
- hsa-miR-4778-3p
- hsa-miR-4789-3p
- hsa-miR-5189-3p
- hsa-miR-5691
- hsa-miR-649
- hsa-miR-6504-3p
- hsa-miR-653-3p
- hsa-miR-6740-3p
- hsa-miR-6765-3p
- hsa-miR-6805-3p
- hsa-miR-6890-3p
- hsa-miR-7151-3p

microRNA set: monosaccharide transmembrane transport (GO:0015749)
